Organism: Homo sapiens
Source: Alliance of Genome Resources disease annotations
Evidence codes: IAGP association of genotype and phenotype; IEA electronic annotation; IEP expression pattern

Associated genes (5):
- C3 (complement C3): marker, IEP PMID:21139973
- CDKN1A (cyclin dependent kinase inhibitor 1A): marker, IEP PMID:22956607
- CLU (clusterin): marker, IEP PMID:18378577
- COL8A2 (collagen type VIII alpha 2 chain): implicated, IAGP | implicated via orthology, IEA based on Col8a2 (Mmu)
- LOXHD1 (lipoxygenase homology PLAT domains 1): implicated, IAGP PMID:22341973

Associated genes: implicated, IAGP (4):
AGBL1 SLC4A11 TCF4 ZEB1

Disease: Fuchs' endothelial dystrophy
A corneal dystrophy characterized by accumulation of focal outgrowths (guttae) and thickening of Descemet's membrane, leading to corneal edema and loss of vision.
Identifier: DOID:11555
Synonyms: FCED; Fuch's endothelial dystrophy; Fuch endothelial dystrophy; Fuchs atrophy; Fuchs corneal dystrophy; Fuchs dystrophy
Parent terms: is a corneal endothelial dystrophy
